T cell:Ascites
Homo sapiens, Enrichr library CellMarker Augmented 2021

Set type: marker genes of a cell type
Resource: http://biocc.hrbmu.edu.cn/CellMarker/

Genes (100):
BIN2, CD8A, CYTH4, TIPE2, IKZF1, FCGR3A, CD40LG, HK3, GPR65, CD247, ITGB2, MPEG1, GBP5, TNFSF8, PSTPIP1, HCK, FCRL6, TIGIT, LILRB2, GIMAP7, TAGAP, FGR, IL18RAP, DPEP2, CD3D,
GIMAP6, JAML, C1orf162, CD2, SASH3, UBASH3A, RNASE6, AIF1, SIGLEC9, RASAL3, MYO1F, SLA, FCER1G, CX3CR1, SH2D1A, PIK3R5, TRGV10, AOAH, CD4, CD52, PRF1, CD3E, GIMAP8, TRAC, GZMH,
ITGAL, CD244, TRBV7-2, TRBC1, CD6, TRAF3IP3, ZAP70, HCST, CD53, CYTIP, TYROBP, GZMA, TRBV19, GZMK, SELL, THEMIS, CD48, TRGC2, ICOS, CD300A, CCR5, TRBV29-1, FGL2, TBX21, PARVG,
IL10RA, SIGLEC7, CCR2, GPR171, CD8B, GIMAP4, NKG7, PTPRC, TRBV5-1, GZMB, LCP2, MNDA, ARHGAP9, TRAT1, TRDC, GIMAP5, GIMAP1, CST7, SNX20, KLRB1, GNLY, CD5, ARHGAP30, DOK2, SIRPG
